# penis (part 1 of 3)

Organism: Sus scrofa
Source: TISSUES (Jensen lab), experiments channel; confidence from 1 to 5
Aspect: BrendaTissueOBO

A male organ of copulation that in male mammals including humans usually functions as the channel by which urine leaves the body.

Genes annotated directly: confidence 0, Array (3813):
GCKR, DDX55, DHRS1, INPP5B, TBX15, SFTPB, IL20RA, ZBTB48, CDK2, ZBTB18, PSMC6, HAX1, ZEB1, COX17, ADCK1, AGTRAP, TEX14, GRAP2, RNF222, CGREF1, AGAP3, EMID1, LOC100514282, GTF3C1, CCDC59,
HIF3A, TRPC4, USP21, LRRC4, C6H19orf33, XKR4, TSFM, COL8A2, ETV1, TRHDE, DNAJC12, DUSP19, C1QL3, PANX1, LOC100514860, ONECUT2, SPSB4, PLPPR5, ARPC3, PELO, A0A287AP59_PIG, RXYLT1, GPR158, QRICH2, DMRTB1,
RPA3, RBM42, CHGB, ZBTB7B, AS3MT, ITPKC, SLC28A1, ASCL4, F1RYH2_PIG, NOB1, FGFR3, SNAPC1, RAB26, E2F3, UNC45A, CSPP1, SLC25A16, DUSP15, GPC4, REEP6, PIK3R4, SDSL, FLNC, COL4A1, UTF1,
PALMD, SMARCE1, PRKAA2, CCR10, GDF9, EIF3M, GTPBP10, SLCO1C1, DEFB114, PGP, ZNF438, ANKRD11, SMAD6, BPIFB2, SLC12A9, PRND, CCDC191, TBC1D30, GUF1, CHD1L, IFT43, MID1IP1, CNTNAP5, FFAR4, ANTKMT,
TANGO2, CADM2, TOR4A, KLHDC4, HSPA14, POLR1E, TAS2R9, HIGD1A, CEP131, PACSIN1, WDR38, CCDC107, A0A287B8J8_PIG, FOXB1, LRRIQ1, ZBTB24, SFI1, CLCC1, LRP3, UPF2, RIPK3, ALG5, TUFT1, RBM23, GUCY2D,
F1RN91_PIG, SLC46A3, EFCAB6, RCC1L, AKT2, USF2, VWA2, C1QTNF3, MINDY4, NDC1, TRIM66, ENTREP3, LRP2BP, SSBP3, PARP12, ZNF7, GRHPR, GRIP2, BTC, LOC100512549, SUSD4, DZIP1, GATA5, PCSK9, ARK2C,
SEC16B, SASH3, TBATA, SEMA6A, TARBP2, RFC4, VIL1, PDSS1, ASB8, PKNOX2, A0A5G2RNA6_PIG, EME1, RASSF6, DBH, CACNB3, CARHSP1, RANBP6, GSS, ISG20L2, FOXA2, JPH1, TMPRSS6, SLC4A3, IFRD2, MIB2,
LOC100518330, XPA, FOXL1, CUX1, SLC5A4, CENPP, TXLNB, TIPRL, ABHD3, PALS1, RNF121, TSTD2, MSI1, NTN5, ALS2, TRIM65, GPR55, TLCD3B, DHCR7, TCF15, CHCHD10, LOC100513362, CFAP58, PDRG1, SBSN,
IGSF21, GALK1, ILKAP, ZNF81, PBXIP1, STMN2, HOXB2, RUVBL2, CHRD, BBS12, A0A287BKK9_PIG, HCST, DNASE1, COPS8, LOC100522401, CREB3, TM2D2, XPR1, MRPS25, PCDH17, ANKZF1, DNAJB4, COL4A2, WEE2, CLMN,
PRDM6, DSE, NMUR1, NUB1, COQ10B, NTN3, C3orf18, MMRN1, DERL3, ATP6V1H, C12orf29, PPP1R1A, NR5A2, COLEC10, SMAD3, CIB1, KIAA2013, TTC1, LOC100517545, SPATA3, ORC6, TRPV5, GUSB, PRPH, LOC100523076,
TP53BP2, HK3, SCAF1, RAD51B, RAD51C, MTFR1, SLC8A3, HAUS5, CCDC66, FGFBP1, I3LM43_PIG, PPP1R35, GALNT3, P2RY10, INTS1, ARHGAP4, HOXD4, GTF2H3, JUNB, LOC110260678, ALOX15B, METTL1, LOC100153925, HHIPL1, GOLGB1,
KIF3C, GJB1, GATA6, GSTCD, RILPL2, AIFM1, RAB11FIP1, PRSS22, AKIRIN2, MCUB, TBC1D16, CYRIB, C12orf56, PLA2G2C, PIGV, ATG4C, CDK3, RELL1, MIR2411, ST6GALNAC6, KCNU1, COX7A2, FUOM, RABGEF1, SNTA1,
ZNF335, BAG1, KCNB1, C12orf50, ARHGEF28, SYBU, LSR, GADD45G, ODAD4, VWA5A, CADM3, PREX2, PHLPP2, MYT1L, MNX1, SYCE2, MAGEL2, FGF8, HAND1, DISP2, B3GLCT, EPN3, LOC106510297, OLIG1, SLC26A5,
TMEM115, LYPLA2, UBXN2A, ARMC7, SLC4A7, TMEM62, THAP9, CHEK1, ZSWIM8, SGSM1, ZNF79, CHRNA3, ZC2HC1A, MTX1, SGF29, CLMB, MT-2B, HMGCLL1, CMTM6, DMAP1, AP1S1, RBM19, KLK1, SYCE1, WDR76,
CACNA2D2, ZBTB37, TCERG1, MRPL43, TST, KLHL20, CDIP1, TBX20, STK32C, TRNAU1AP, HNF1A, SLC52A2, FGF10, GRIK2, GMPR2, APPL2, NDOR1, TMEM168, FANCG, ANAPC15, GMCL1, ATP4B, SEMA4F, LOC100515551, F1S6W1_PIG,
RFXANK, CPNE4, GRB7, MAP2K5, METTL5, THAP3, PEAR1, RAB34, LOC100157169, TUBGCP5, MIR95, MTMR14, ZNF287, WRNIP1, SMUG1, APLP1, CDK11, JMJD6, SNRNP48, KLHL4, NSUN3, ZNF449, LOC100620521, VAT1L, POLG,
MAB21L1, PRKD2, CROT, CEP78, MASTL, MANF, LYPD3, TRIM15, C12orf10, JMY, NEXN, TRAP1, PITX3, PPP6R2, DNAH9, ACOT13, RPUSD3, ZNF277, PRDX4, TMEM25, NLE1, BARX2, SP4, TMEM86B, GALNT5,
REXO1, LAMC2, SIGLEC15, TRAPPC2B, AKT3, GDF11, DPEP1, LYZ, MAP4K1, DDIT4L, ssc-miR-365-3p, KRT18, PGAP3, FLVCR1, CA9, SLC25A13, CEP20, SLX4, MPLKIP, ST6GALNAC5, VRK2, ADAMTS3, DDX47, JAM2, MRM1,
DYNC1I2, ZNF674, DNAJB3, PHF23, NPFFR2, PENK, POMT2, PPAT, CD209, STS-2, MREG, SOWAHB, LOC100153240, CEP97, KCNC4, SDF2L1, MNMIP1, OR51F2, PRKRA, PPP2R5B, EAPP, LOC100512976, DCAF10, SH3TC2, PLS1,
CYP4V2, P4HTM, DFFA, SASH1, AVPI1, PAG1, PKN3, TRAF7, KLF8, GRP, SPATA6, COG5, LOC100513259, CSF2, HSPBAP1, CDKN3, FKBP7, FAM3A, KIF21A, CYB5R3, LITAF, ELAPOR1, TKT, PYGB, SLC24A3,
HMCES, ISCA2, EIF2B2, EMC2, COL4A5, IGDCC4, POMT1, TFF3, RABGAP1L, SPACA4, FIGN, MTMR11, GEMIN2, ANKRD13B, MAP3K6, SLC15A1, RORB, ANXA9, NUBP2, I3LAM0_PIG, ARHGEF39, MYBPH, MRPL46, FLT3, CKAP2,
METTL21A, CCL24, RAP2C, ART4, PIP4K2C, PPIL1, NFYA, MTF2, MX2, PGM3, TBC1D31, ELAVL3, NDUFA3, PPM1M, A0A287BDN8_PIG, MRPS7, SMPDL3A, EPB41L3, TRMT2B, PARVG, PARS2, TMEM102, NEURL1B, NXPH2, SLC41A2,
SLC45A1, MYO1G, A0A286ZW56_PIG, MDGA1, GABRB2, SF3B6, BAMBI, USP11, RBM14, ASB13, KLHDC8A, ENPP4, PPP1R16B, RPL38, SEC11C, CBX1, EDAR, SCUBE2, ROR2, MRPS18B, HPS5, LY6H, DCUN1D4, PSMD6, TIFA,
CRYM, STARD3, C2CD3, CYP39A1, MEGF11, PTPN7, HOXB3, PRPSAP1, BTN1A1, MAGOHB, A0A287B4H3_PIG, NRIP3, NPR2, POU3F4, NOP2, IFIT1, ANAPC5, PPEF1, PMS2, CHRNA10, KIF20B, MRPL1, CHCHD5, HOXB5, POLR1B,
TBCE, SOCS7, AHCY, TBC1D1, ACBD6, GSDMD, STUB1, RAD54L2, TOMM20L, STRADA, SLC28A3, EGFL6, LIMS2, PIAS4, LOXL1, STBD1, CDKAL1, ZNF182, PACS1, ELMOD2, CLCN5, DRP2, LOC100155823, CD8A, COL17A1,
PLA1A, RAB13, BTBD8, CDC34, PAFAH1B3, CLEC1A, RASGRP3, PGLYRP4, RBM18, NDUFB9, SIPA1L2, ADRB1, NAA38, BRMS1L, LRSAM1, ABHD11, ITGA11, FUT9, TMLHE, SLC35H1, FAM149B1, MOCS1, PUS3, INHBE, TMUB2,
DTL, SEPTIN9, RFK, CASP10, SVOP, HLTF, CFAP70, POLD2, FHIP2B, TTC23, MMGT1, SETD6, SLTM, UBE2D4, CCDC74B, GPR108, ARHGEF19, PCGF1, HOXA5, LRFN5, A0A5G2QGQ9_PIG, IMP4, NCMAP, HSF2, POLR3B,
RPL26L1, AFG2B, BCS1L, DOP1B, GPD1L, VIPAS39, ARNT2, RANBP17, CDH6, PLA2G1B, CCDC188, MESP1, AGTPBP1, TINAGL1, METTL24, TMEM243, COPS7A, MRPS17, DNAH12, NEDD8, TRABD, FAM221B, S1PR2, TTYH2, PEX13,
TRIM47, GRHL3, COX18, WDR35, CGRRF1, BCOR, PHYKPL, MED24, XYLT1, DARS2, WASHC1, LOC100157581, ARHGDIB, FES, SNX20, CMTM5, SGCZ, SPRYD4, TCTN2, RFC5, ADAM28, EMC3, PLIN2, SLC27A3, DLEU7,
SMARCA4, AP1G2, GPATCH1, GNB1L, SPRYD3, AK8, ACAD11, BCAM, NSMAF, CDH10, CFAP157, RGP1, DPP3, RTN4IP1, RAD51AP1, L2HGDH, SLC35F6, RNF223, ACSF2, HOXD3, MYCN, SLC36A1, EFNA4, ILF3, TRAPPC11,
KDM6B, EXTL2, PSMD14, TRAPPC14, PAK1IP1, A0A5G2QKY7_PIG, STK40, SMPD1, UTP20, SLC7A10, HNF1B, CBFA2T3, ERMARD, BEST1, TCHP, LMBR1L, BORCS5, CDHR1, C4H1orf52, PPP5C, PPP1R13L, CCDC92, TOX, SLC9B2, MTHFD1L,
ECD, SPAG16, NALF2, NARS2, MDFIC, SHISA2, DALRD3, FAM43A, ARAP2, MGST3, PNO1, GAS2, SOST, LDB3, PWP1, ARHGEF5, LCN15, NT5M, EGFL7, KCNIP1, KLHL41, HK1, GGNBP2, CDH16, JPH2,
SCN3A, SERPINA5, STRIP2, ADD2, CASP6, NHLH2, ZER1, LOC110258722, SYTL1, PEBP4, AKR7A2, S100A8, GNAZ, CCAR2, ERICH1, HOXD1, PSMA5, CIB2, NCLN, LOC110256445, NFIL3, PDZD7, OR5C1, PEF1, FXR2,
LOC100517900, SLC5A2, SPTB, SLC8A2, FEZ1, HVCN1, LZTR1, RP1L1, ANLN, SKAP2, MFN2, SEMA4A, CTRB2, HTR1E, B3GALNT1, WDR87, ERO1B, ALDH3A2, PDZRN3, MTM1, MAML3, GPR68, RHEB, LOC100154723, TIMM8B,
TLL1, UBE2O, ADAM10, TFEB, CMTR1, EOGT, FNDC4, CD3E, PRR35, FAM81A, MAGEB18, ZNF792, CYP2W1, DYNC1LI1, DNAJC15, KIRREL3, POFUT1, CELA1, LOC100523835, PLPP7, IL1A, RPUSD1, LOC100153496, HTR3A, NEK10,
TMC3, DENND2B, ZNF45, RMC1, RAI2, GSKIP, ABCA6, MPC2, SLC34A2, MC3R, SPCS1, GNG13, EML3, KRT72, FBXO40, DZANK1, PER1, APBB1, ANGEL2, BIN3, SPRED3, GPR39, KIF26B, MED25, DAP3,
FYB1, EPG5, PPP2R5D, C9orf131, OBP2B, TEC, PRKAB1, BLTP3B, LSM3, FKBP1B, HYAL2, APEX2, ABITRAM, TAX1BP3, LIMD2, SLC5A8, DNTTIP1, C14H8orf74, KASH5, CYP2D6, ULK2, HSD11B1L, ARID3B, SLC10A2, HCLS1,
TMEM132C, C8orf34, HAT1, CDCA4, SLC20A2, GTPBP2, IL17RC, NR1H2, CRACD, ZNF687, URB2, ZFP92, SCNM1, BRPF3, WDR62, MAFF, CA2, NICOL1, ELMOD3, IER3IP1, STX18, APTX, MEDAG, NTF4, CYC1,
ABCB9, ACADS, UBALD1, CMPK2, POLR1A, KIF27, CCDC148, DDX4, BOLA3, P2RX1, CD40LG, GLI4, IGSF9B, SLC35D1, F1SSN1_PIG, EVI5, GRM7, F1SF13_PIG, STRA8, F1SUX2_PIG, ARHGEF1, UBE2QL1, MTCL1, NDUFB5, RNF122,
LOC110259104, ADORA1, SAMD5, PHF14, SLC5A7, NRIP2, MIR429, LOC100523310, S100A9, XRCC1, TMEM160, PKP2, GLTPD2, CD1.1, RASGEF1B, TRAF4, SMG6, MIR125A, SORD, CCDC24, LONRF1, RPP25L, AP4B1, KCNG4, GNL1,
ELAPOR2, ADSS2, LOC100524388, SNRPE, ATL1, SORCS3, RNLS, ADARB1, ABRA, GOLGA5, AGAP2, CD48, LOC100124654, NUDC, DDRGK1, INO80B, RSPH14, DRD2, UTP18, MYL1, MRPS34, DAZL, CDCA7, A0A5G2R6Z1_PIG, TRPV4,
TNFSF12, TLE1, NCF1, ATG9B, LOC100152712, SLC38A10, SRSF12, DHX40, FHL2, GTF3A, I3LQ36_PIG, TMEM201, RAD52, ENTPD5, TNS4, MRPL50, DNAJA3, RASGEF1A, NME2, TNFSF15, SLFNL1, MCM9, FBXO22, TMEM237, NKIRAS2,
LONRF3, DAZAP1, C2orf88, ORC5, GK5, ARHGAP23, RBM27, WDR11, CFTR, ZCRB1, CELA2, NPW, SYN1, K7GLM8_PIG, FAM110B, PRPS2, FLOT2, WDR27, TAF12, PSD, OR51A7, SLC25A20, RNF5, LOC110259001, HSPB9,
BRINP2, SP7, LY75, ADAM11, NSD2, RAB38, RUSC1, GRIN3A, CLDN17, SIRAL2, ETFRF1, CPVL, PROX2, MAP1A, MANBA, RNF20, MMP1, TRIO, STYX, C5orf34, ADAMTS8, IQSEC3, DTX3, SLC9A7, MUC1,
PNLIP, MIR652, ADGRG5, PPP1R3D, CAMK2N1, LOC102158088, GOLT1B, C19orf54, FXN, PGM1, DNAJC27, MRPL28, USP1, TCF7L1, KHDRBS3, PTPN23, ZNF641, NPL, KIAA0586, SLC5A1, CCNJ, LMLN, CNTN6, ARHGAP28, TNFRSF17,
PDE12, DRAXIN, RIPK4, LOC100523805, CCN5, SLC25A4, RPL22, PRDM15, POLR3E, VRK3, RADIL, BICDL1, STIP1, NUP54, LNX1, JAK2, LMNB2, RIPOR2, FAM217B, DMRT1, ARHGEF15, THYN1, ABHD4, ZBTB8A, TNK2,
CCDC102A, S100PBP, LETM2, DAPL1, AMMECR1, SLC7A1, UCK1, ZBTB3, DCTN3, RAD54B, THAP7, R3HCC1L, SLCO1A2, WDR45, SELENOO, LOC100514009, BTG3, SYNJ1, KDM8, DUSP2, B3GAT1, I3LN83_PIG, COL13A1, CNTN3, MIR411,
PRKCQ, NUDT16, CACNA1I, CCL4, ZC3HC1, ZDHHC7, BHLHA9, DLST, CERT1, VPS13A, ORC3, MDC1, ISOC2, TTR, NPTXR, ABCF1, NUAK2, GTF3C3, C6orf62, ITIH2, GRIA1, SLC16A13, SKA3, VARS2, FA2H,
LGI4, RBM41, ARHGAP1, C5orf30, CCDC81, H2AC1, CPN1, GCNT1, MRPL14, EIF4E2, LOC100153360, HSD3B1, LOXL2, ZNF18, ZSCAN12, MLST8, TMEM178A, ASNSD1, RABL6, HOXA7, BICD1, UNKL, KIF11, LOC100519710, MRPL19,
MAP7D2, CD28, QRFP, KCNIP3, UBE2V1, TMEM101, GFRA2, SLAIN1, UTP6, SACK1F, ATP6V1D, LOC100524156, TIMM10B, RPS27A, GPRC5C, KIF1C, SGSM3, ZAN, NEFM, TUBGCP6, A1BG, LOC100622424, ZBTB2, AKR1B1, LCK,
SLCO5A1, LRRC49, LBP, CEP290, SLC13A4, DDX24, ADAT1, NOC4L, PDE9A, A0A5G2QZE0_PIG, MICAL1, F1S1H9_PIG, MIR323, COL15A1, FGF12, CACNA1E, EDA, LOC100736607, WIPI1, PTK2B, RGS10, PEX6, NIP7, GUCY1A1, ITM2A,
PLIN4, LOC100153261, STIM2, KCNMB3, CRTC3, A0A5G2QIM0_PIG, TPST2, LIN37, OBI1, MMP23, CCSAP, RGS4, KLHL3, TGM3, ATP5ME, RBM38, YBX2, ZNF684, PLPPR4, SPART, ZMAT5, TRAF2, SLC47A2, NEFH, ZBTB35,
MAGEF1, ASPA, MITD1, PFKFB1, CYBC1, IL2RG, HMGA2, CCDC60, LOC100738056, HDGFL1, SART3, NCKIPSD, KLHL8, CLEC7A, KCNK17, A0A5G2RGZ8_PIG, LOC110255326, CSK, DHX30, ANO9, TMTC4, CCDC33, ZNF671, KIAA0513, TPRG1L,
INKA2, DNAJC17, SYNC, SYT1, GPR183, SLC45A2, PKLR, SNX18, ST3GAL5, UBA7, SLC26A2, LCORL, KRIT1, LOC110255374, PEX14, FCRLA, SCN5A, MIR218-1, ABCA3, SOHLH1, BAG4, CAV2, TMEM44, CYP21A1, EBP,
PALS2, HADHB, SCNN1D, LOC110258900, SHARPIN, CLIP2, CLCN1, PUS7L, HMX3, OSGIN2, EIF4ENIF1, SORL1, LOC110255232, LRRTM4, TNFRSF19, LRRC73, MOB3C, HSPA12A, TLDC2, COL16A1, CLIP3, PML, MICALL2, ACSM5, ZNF711,
SUPT6H, LOC100515042, OLFM3, SPTA1, PLEKHO1, COMTD1, SLA-DMB, OSBPL6, IYD, LAPTM5, PLD1, ITIH4, NCAPD3, PFDN5, LOC100737060, SERAC1, CCDC28A, PTCH1, LOC110255360, ZNF428, TRPC3, LYPD6B, LMTK1, UBASH3B, BDH2,
ZNF250, COPS9, SLC41A1, OR10S1, ssc-miR-28-5p, LOC100519177, MIER1, RGS22, ALKBH2, TDRKH, COL11A1, PPP1R10, RPL17-C18orf32, ASPHD2, DUSP13B, WFDC1, DYRK3, STK33, RXRG, GJD4, ZNF787, USP28, DNM1, RRM2, NRCAM,
LOC100151922, PRRC2B, F12, OR51C1P, PLLP, SEC14L1, TRIM24, RAD18, TUFM, XIRP2, CDH22, CBX8, SULT4A1, RHOV, SPACA6, GREM2, ITGB3, CD93, KIAA2012, TCTN3, MRM3, BMP6, MRPS31, PDK2, STEAP1,
TTC29, PRSS55, ADRA2B, PLEKHG3, P3H4, EIF2S1, PHLDA2, MEMO1, CPOX, MAGI1, HMGCL, P2RX5, PHF10, RBM24, HRH1, PUS7, NEDD9, TCHHL1, PDE10A, KCNG1, DUSP3, MIR105-2, UCP2, FIBIN, ZNF174,
AKAP7, SNX2, SCN2B, MOCOS, SH2B1, UBA5, RPS11, CDC37L1, RTCA, ITGA2B, SLU7, MTMR4, BNIP1, SERINC2, DPF2, SH3BP5, RNF6, TRIM41, SYT9, CACNB2, NDUFAF5, SMC6, ALG1, GNLY, GRIN2A,
DNAAF5, ZNF583, LOC110258939, SLC45A4, SHOX2, LOC100520342, ALX1, VIT, NAGLU, CDK8, THUMPD3, AKAP10, GRTP1, C14H22orf15, PRR15, IL12A, PRRT2, CRACDL, HACL1, ZNHIT6, TAF6L, NELFB, IL18BP, MIR378-1, HLX,
MCUR1, ANAPC10, LRRC32, ALDH16A1, PRPF40B, MCCD1, MCEE, C9orf72, RNF167, EDDM3B, GFRA4, RPAP1, GAD2, LOC100523624, EML2, IRGQ, FBP1, POP4, RHCG, RSRC1, OTC, ssc-miR-545-3p, TFIP11, CBX4, WDR90,
KMT2B, LCN12, RHBDD3, LRRC24, MLH1, FGG, KCNK15, SH3GL3, HOXA13, PTPN5, GRK4, MAT2B, MIR1271, SRPK2, RABGGTA, SNED1, AVP, LHFPL7, UBE3A, TRIM26, ANKS1A, ARL10, PCDH15, MTHFSD, CHMP4C,
MIR205, NUDT5, DNAJC7, HOXB4, VPS52, GARIN1A, TBC1D12, ARHGEF7, TMEM109, MRPL35, ZNF467, INS, BTBD19, GPAM, CDC123, KLHDC7B, TGFB3, ZRANB3, LOC100153094, CYP2C293, ABCB5, CCNC, ADCY1, DOK1, C6H19orf18,
SEMA6C, PRSS21, I3LA07_PIG, FRMD3, LOC100157987, ssc-miR-708-5p, HS6ST3, CELSR3, SERPINA3-2, LHX8, VILL, SLC35B2, NFKBIE, CHM, POFUT2, PCGF6, MEPCE, HEPACAM2, QPCT, KCTD17, ELAC1, OASL, FAM234B, CASP8AP2, SCIN,
REG4, SYDE2, NECTIN3, ZNF655, ATP6V1C1, TBC1D14, PLAAT3, DIPK2A, CDH18, ARMH4, LOC110259006, MIR9-1, STK16, CECR2, IRF1, TIMM21, NCAPD2, CATSPERG, TRAF5, NSFL1C, CBR4, RPAP3, FBXO6, ZNF777, CES1,
ALKBH4, MACO1, PRICKLE2, DOCK2, GALNT12, LOC100512926, SLC26A6, RBM4B, SYTL5, ATOSB, KIF24, KAT2A, MVK, KY, ZBTB26, LOC100521877, PPP1R9B, PCGF3, BAX, TEX2, ADA, RRN3, CELF6, BMPER, EIF2AK3,
ETNPPL, MED27, PIAS3, MFAP3, LOC100524737, SRRD, SLC22A23, SPAG5, XPO4, EMC8, NDUFB4, RENBP, PRM2, IGF2BP1, LHX4, NPY2R, MPHOSPH8, TREM1, POGLUT3, MDGA2, ACAN, CD79B, RWDD3, CITED4, ZUP1,
BSPRY, ABCF2, BET1, HSF1, CYP2B6B, TRIM62, BCDIN3D, ZKSCAN5, WRAP53, DGKE, SPTLC3, SGTB, COLGALT2, PSMA2, CLK3, ARHGAP39, RCAN2, VPS18, TLN2, FBXO4, FOXRED2, OR4E2, TTC4, FRG1, SLC2A13,
KLHL14, VPS33A, HAPLN3, LRRC8B, NEK1, CDK1, TBC1D15, AURKB, WNT5B, PAOX, GTSF1, SNUPN, PILRA, CPA6, DPH6, PSMG4, PRPF4, DDX51, LOC100517771, MBOAT7, NME3, CMTM7, SLA-DOA, WFIKKN2, CUL4B,
NMUR2, MAP3K12, TRIM4, PAPOLG, C14orf119, EDARADD, LYN, LOC100515643, NT5DC3, TMEM120B, GARIN5A, CPT2, BRAT1, LOC100156995, B4GALT2, SFT2D3, GRIP1, RNF40, ATP6V1F, CMKLR2, STAMBPL1, ADAMTS4, NOLC1, TNIP3, PALB2,
LCOR, NOS2, IGSF11, S100A14, CHMP1A, C11orf1, LDLRAD1, TNNT2, TPT1, LOC100737180, SH3GL2, ZNF48, INO80E, TIPIN, C3H2orf42, KCTD11, HAUS7, LOC100738412, CFP, MOGAT2, WDR97, EBNA1BP2, GNRHR2, CCDC69, EIF2D,
DBNDD1, LOC100516511, NUP188, BOLA1, MAGI2, LOC110255217, SH2D3C, ARHGEF11, RHOBTB1, ACOX3, MIR29C, GJA5, CDR2L, DYNC1I1, MMS22L, SPATA6L, GRB10, ALDH1L1, A0A287BGX5_PIG, PLIN3, BTBD17, HCRT, ZNF536, ZNF346, INTS2,
SCYL3, DMXL1, WDR43, BCAP29, ME3, MIR34A, ARRDC3, RIMS1, MTCP1, VWA1, LOC100737816, SPHKAP, ARID4B, LOC100525476, SLC25A33, DMPK, APEH, PABIR2, F1RF63_PIG, TRIM68, RGR, OGFOD3, F1RXJ8_PIG, UBR7, CD72,
SYNJ2, SSX2IP, GPSM3, SLC30A8, SGMS2, MGAT3, ZNF646, NACAD, TMEM42, ZDHHC18, ATOH8, CSRNP1, COMMD2, SRP54, CEP135, OSGEP, SNCA, KIF15, CALY, MAPDA, ZNF648, ABTB1, WDCP, CEP104, UBE2B,
CCDC120, THNSL1, SELENOT, NUDT13, CD200R1, MIGA1, TTI2, CYRIA, SCRT1, ZNF143, VANGL1, TBX19, DNMT3B, KLHL35, SKOR2, LOC100624149, CENPA, CDKN1A, POLR3C, MTFMT, ENHO, LOC100518052, BOK, TAMALIN, ITGB6,
SEMA4G, IQUB, CSGALNACT1, RHBDF2, RNF135, PDAP1, F1SER8_PIG, KIF2C, ST8SIA1, ZNF281, TACC2, SLC35F5, FOXE3, KLF9, ASB7, IL22RA1, ZNF76, TGS1, PLAA, ME1, TIMM29, PNPLA8, TDRD1, MARVELD2, ADAP2,
ESPNL, PCED1A, NIM1K, TATDN1, FAM117B, MAIP1, TFPI, AMBRA1, PFKFB4, KCTD6, SNX25, SYK, PGM2, HES6, GRIK3, TMEM183A, RALGPS1, FCAMR, CCDC125, KLHL29, LOC100513671, ANP32E, MINAR1, RBBP9, STARD10,
FHDC1, WNK3, PIF1, ATR, KDM3A, ACVRL1, IL18R1, SYNGR3, REV1, RIPPLY1, TGFB1, FDXACB1, WNK2, RALGPS2, MAP3K14, TMEM170B, LFNG, A0A5G2R693_PIG, APH1B, IMMP2L, SMS, THEMIS2, CHRDL2, COL26A1, FZD3,
DEFB1, KLF1, LOC100736743, ANKRD42, IZUMO2, SUMF2, SLC68A1, LEF1, IFT57, HYOU1, MRPS27, COL9A2, FAM171B, SLC25A25, MSH2, RUFY3, DNAJB14, MTFP1, SUGT1, PIKFYVE, SLC16A7, KIFC3, IRAK2, FARP2, RPL10L,
NAA30, RBPMS2, HOXA2, ANKRD29, DOLK, WNT7A, IGF2BP2, LOC100525729, MEOX1, ASF1A, BCL7B, GAL3ST4, MTPAP, C9orf152, DYM, TTC24, PDK4, EFNA5, MYCL, OSBP2, CRLS1, SHPRH, DYNC2I1, C2orf72, TMEM140,
WDR3, TNNI1, GATA4, ZNF518A, UFC1, LHX2, IL10RA, POP1, PIANP, SLC6A6, TTC5, KCNC1, AMIGO3, ARHGEF10L, PLAG1, NSUN2, LIN52, SLC12A7, TTBK2, PNPLA4, ENO4, MIR504, FERMT1, DCLK2, IVL,
MVP, GABPB2, LRRTM3, CLIC2, MIRLET7A-1, A0A287ATV8_PIG, CHIC1, RGS12, PLEKHG5, TMEM116, FAM222B, ARL2BP, METTL25B, FNTB, SNX31, TMEM268, WNT1, LOC100624086, KCTD5, DCLRE1A, GTF2H2C, CSKMT, CAMTA2, TMEM79, DSTYK,
TCEAL8, DLX2, PPARA, F1S1S3_PIG, EPHA8, TAMM41, CTNND2, TMOD2, GPT, THAP5, PIGZ, NR2C2AP, ZFP1, ALDH1A3, NEU1, MSH5, CCNQ, PTH1R, EDEM2, RWDD1, POGLUT1, OMA1, PCNP, UBE2L6, DDX54,
TMEM126B, NKX2-4, THNSL2, TLK2, SPIN3, RIDA, LOC100520329, DCAF13, LOXL4, VPS16, ATG2A, CTNNA2, MFAP3L, SOX21, CEP76, PTCD2, PGAM5, UNG, CCN4, ZBTB1, GMPS, ADAMTS19, DOK5, MCAM, CD22,
LMF1, TMEM200A, PRKAG2, C7, NDUFAF3, A0A5G2QK97_PIG, PKD1, NECAP2, ARHGAP24, NR4A1, SLC26A1, RPS6KA5, PTRH1, HEMK1, LOC100514986, K7GRN6_PIG, GC, LOC100620339, CIITA, LOC100152878, RAB3IP, MOV10, NENF, LOC100156904, PAQR9,
C5orf15, NMNAT2, PFDN6, KLHDC2, MTERF2, POLR1F, NHSL3, CBLN4, KRT25, STK25, GDPD5, CAPRIN1, SPATA20, SCN4A, PRSS12, FAM117A, EBAG9, TEDC2, A0A286ZHX0_PIG, GPR63, NKX6-1, A0A5G2RFA1_PIG, BCL3, TOX3, KBTBD7,
NKAP, KCNJ3, PRF1, HYKK, KISS1, SMPD2, ST8SIA2, PCLAF, ZNF385B, ARHGEF40, LOC100157950, TMEM74, MRPL20, MCRS1, SYNDIG1L, MAD2L1, AURKA, WFDC5, LOC641352, NANOG, RNF114, NGDN, GAS7, LOC110258581, PLEKHA2,
TMEM178B, SIDT1, LRRC3C, SIRT7, THSD1, HEY2, HOXD9, ASF1B, CDC42BPB, C12H17orf75, PNPLA2, FKBP3, SLC3A1, A0A5G2R9S5_PIG, CX3CR1, DOCK4, ZNF514, FBXO7, SERPINB8, TNS2, SFMBT1, VRK1, ING1, SCN1B, ZC3H12D,
REPS2, TRUB2, PPP1R26, IL1RAPL1, TIPE3, EIF2AK1, ANGPT4, VPS26C, GON7, SYT11, TATDN3, CTDP1, TTK, GNG14, DNAJC16, RCHY1, NOL8, PRDM12, BLMH, LRP2, PPP2R2C, SFRP5, RDH5, PDE7A, SCARF2,
SPRY4, TTC38, THAP4, ST6GAL2, PRSS56, TUBGCP2, ZIC1, ERBB2, CLCN6, MYO18B, PRRG2, RBM7, NDUFS5, STK10, NUDT6, SPRY2, C12orf49, TRIM14, PIGX, LOC100516454, PM20D1, OR10Z1, SHROOM2, EEF2KMT, NIPAL3,
TLE2, CNPY3, RAP1GDS1, DFFB, SLC45A3, UXT, NXT1, FILIP1, LOC100522263, TSPO2, IRF2BP1, SEL1L3, TELO2, CHST12, SDCCAG8, TAF11, CTCFL, IFN-DELTA-5, COL7A1, ADCK2, FXYD2, NDUFA1, GPD1, NPAS3, ARHGAP20,
ISM2, AMDHD2, P2RY14, LGALS4, GET1, AAAS, CADM4, EMC9, MIR15A, EXOSC2, SNRPC, TRAPPC12, SRD5A1, MERTK, GPR52, LIN54, TPK1, SPSB3, MRPL12, HYPK, DHFR, CAVIN4, APOBEC3B, SRXN1, PCGF5,
PLEKHM3, GPAT3, HAVCR1, FMN2, CCDC12, TNN, PGAP6, NXPE3, DCAF11, UGGT2, TTC39B, OR6K6, A0A5G2QZ01_PIG, ZFYVE27, RBFOX1, PEX11A, CLEC19A, ATP10A, PAPPA2, LOC100523420, OR6N2, LOC100737988, IL21R, PCDH7, ITFG2,
SLC60A2, TUBB2B, SELP, PICK1, CCNB2, RDH14, KIAA0408, ADGRB3, ARL9, RAPGEF5, HIVEP1, TREX2, LOC100153093, RXFP1, TMCC2, CNNM4, UPRT, FUT1, KIAA1217, GTPBP4, LRRFIP2, POU2AF1, DSN1, SPMI, RBM17,
KAZALD1, BANP, GGT7, NEIL1, EPHA7, SENP2, RPL27, KMT5A, SYMPK, CTNNBL1, SARNP, VEGFC, ADI1, NFRKB, EBF2, ZNF567, RFFL, CENPC, HRC, MGME1, SLC46A2, KDM1B, NAA16, SFTA2, HENMT1,
WDR12, TM6SF1, LAMC3, IFT38, TXNRD2, MCRIP2, ATPAF2, EXOG, CEP63, POLL, C15H2orf69, SMURF1, BANK1, EFCAB7, ST6GALNAC4, CCDC71, CHDH, SFT2D2, SIGLEC5, ACSS2, GAA, TBC1D8, ADAMTS5, LYRM1, ERCC6,
GGPS1, USP36, SHISAL1, SCRG1, CES3, MMP24, GADD45B, IGF2BP3, PDC, MRPL13, HTT, TBC1D19, TMEM139, ESCO2-2, SDAD1, PPP2R3A, SLC25A37, SPICE1, THTPA, SEPHS1, NUP93, ENDOV, DNAJC2, MON1A, UPTI,
TCF21, FCGBP, TENT4A, CDH2, IFFO1, PACC1, POLI, SSR4, MAMDC4, LIF, TMPRSS11D, TLE3, DLX1, MRE11, TRIM21, CNOT10, ZNF184, CIAO2B, SETD1B, CLC, IMPA1, SYNM, ELK4, SLC5A6, RPRD1A,
LOC100520313, LOC100156119, MIDEAS, CFAP97, PTCD3, LOC100525471, WIPF3, A0A287BHN8_PIG, XRRA1, MGAT5B, LCP2, IRAK1BP1, IDO1, TSPAN13, UBN1, GPRC5B, LINS1, MMP27, MIR192, LOC100511340, STAG3, TBC1D32, SETD9, UFM1, CLPTM1L,
PTCHD1, PCSK2, RPRML, LRRC2, PRKN, TMEM45B, PHF1, ELP1, HOMER2, REM1, ZNF34, MRPS11, EPCAM, GREB1L, NOC3L, CLDN18, NRAP, RRM2B, WRAP73, MIR484, FNDC1, A1CF, TSPAN12, UNC5D, BEX3,
LRRN2, STAB1, PPP3R1, RAB11FIP4, NOAZFP, TGDS, BACC1, ZNF740, EMILIN2, TASOR2, PLA2G2F, GLRX3, DNAH10, CAMKV, SUMO3, MARK1, TRMT9B, MYPOP, SLC35B1, GFM1, COQ9, TAF5, MRS2, ACAD10, CCDC126,
ABHD6, ALKBH8, FGF20, TBCB, LMX1A, ANKRD22, GPATCH4, ICMT, ADAT2, KCNA3, CAMK1, RCBTB1, SETDB1, F1RWE6_PIG, NDUFS1, MTOR, PRIM1, SEMA3F, RASSF10, PPIP5K1, TOPORS, ATAD2, BLM, FOXN1, DYNLT3,
TRAFD1, DOCK5, TMEM230, DHX58, BID, INPP1, DDX52, SMN1, CENPV, NOPCHAP1, SLC66A2, YDJC, NPRL3, RAB4A, RASA2, TBCCD1, NANOS1, SLC18B1, SIRT1, PHYHIP, NOL6, FBXL18, RGS17, FILIP1L, LOC100736569,
MIR98, JADE3, ZC3H4, ATXN2L, IFFO2, TCEA1, GPR173, KCNG3, FLYWCH1, SORBS3, MT1A, LEO1, HS3ST5, ABCB6, FOXF2, CRLF1, TRAPPC13, PBK, A0A287BI91_PIG, OAZ2, RAF1, COL28A1, PTCRA, ICE2, TMEM158,
ANKS6, TXNRD3, FOS, MIR503, VCF1, ssc-miR-2366, ZNF613, MAP6, INPP5D, UBTD1, SCUBE3, CRY1, CD300LG, TP53I13, DHRS4, ZDHHC1, PRMT9, CRYZ, GRID2, DEGS2, N4BP3, RUFY4, ACOT9, ALDH4A1, PPP1R8,
SKIL, SRGAP1, AKT1S1, POU6F2, GALP, CILP, MAST2, PSMD9, FBXO30, TMEM63A, PMPCB, GAREM1, FGF2, USP13, BIVM, ZNF274, KHNYN, PFKFB2, HDDC2, NDRG2, ADGRG2, TAF10, DDX23, SATB1, NEURL1,
LOC100513800, GABRD, OR6K3, MKRN2, POLR3GL, USP5, I3LAX9_PIG, TLR8, SFXN2, NSUN4, C4orf46, PTRH2, MICALL1, RLF, ATP5MK, A0A5G2QSM7_PIG, HTRA3, PRKDC, LOC100155759, ME2, RMDN3, EEIG2, HSD11B2, PRELID2, DIAPH3,
CXorf38, EXOSC1, SSTR1, DTX1, MYC, EIF2B3, VSTM1, CRTAP, NPM3, S100A10, DTX3L, ZNF283, SLC25A12, LDLRAD4, RIMBP2, B4GALT3, HSD17B1, NUFIP1, SYNRG, ARL11, CISH, IFT22, ADH1C, ADAP1, NSMCE4A,
PCDH1, STRIP1, FGR, RNF182, PTPRJ, ANAPC11, CASP9, C19orf12, BAP1, ABHD5, PPFIBP2, NCALD, VGLL4, NCAPH, PRDX3, DOCK3, CYB5D2, SSRP1, SOX11, ATXN7L3, RNF141, FGGY, KCNH2, PLCXD3, SUSD3,
SEMA7A, HECTD4, PSMB9, TUSC1, DTNBP1, FBXO39, SPINK4, LIMK1, DPM2, S100A2, MMP11, C1QTNF7, RRS1, NUP107, GRIK5, SMYD5, PTK7, PRKCG, RPS6KA1, F1RNR1_PIG, HEATR6, ZNF541, KCND3, TJAP1, ZNF235,
HERC6, PDIA5, FAM114A2, FIS1, SP6, SNRPA1, ATP10B, FAM78A, PLAU, SLC1A1, RINT1, SLC75A1, MIRLET7I, OPA1, KLHL32, GMNN, CADPS2, CORO1A, CCL17, PRIM2, GTF3C5, ARHGAP30, RAP1GAP, ZC3H6, VAMP1,
NMT2, A0A5G2RDH0_PIG, LIG4, NEURL4, LOC100158167, KIAA0754, USP18, THOC6, DHX8, DPF1, CPSF2, BICRA, TRPM6, ATF5, UPB1, TEX9, KAT8, NTPCR, VPS37D, TTC9B, NDUFB2, KIF3B, PYM1, FAM178B, CC2D1B,
C9, ACP6, MAP7D1, GPR75, BLTP2, ATXN7L2, SLC66A1, KRT10, TUBGCP3, ICA1, ZC3H12B, CUL2, MTFR2, RHOD, IHH, COP1, ODF2L, HMGXB3, SLC52A3, LOC102165928, A0A287B5P1_PIG, ZCCHC4, NPY1R, TRIM3, TMEM117,
LOC100152206, PHC1, PLCH2, RTF2, MATN1, CEP170B, NRG3, AFG1L, BUB1B, METRNL, GSTZ1, TCEAL1, SLC16A10, LOC100156062, C1orf53, HYAL1, PTPRU, USP6NL, C7orf50, MDFI, GTF3C6, OIP5, NDUFA5, TRIM35, BMAL2,
FOXM1, XRCC3, HEPHL1, A0A5G2RHI4_PIG, BUD23, C12orf66, CUL5, TIMM22, MTMR10, CDPF1, KNDC1, TINF2, RAMAC, GCC1, TNPO1, RIMKLA, ATG9A, BBS4, C1orf112, LOC100522130, SNAP91, MEGF8, TMEM192, SS18L2, TAPT1,
IGSF1, NOP14, FOXD4, LYPD1, FGF21, LOC100520757, WDHD1, SLCO2B1, TTC21B, SMC4, PRKAR1B, TUBA8, GNPDA2, SPAG8, HMX2, HELQ, NELFA, TOR2A, PRPS1, FOXI2, FTSJ1, POLE, CCDC185, LOC100624226, ABL2,
TCEANC2, STX12, RUSC2, ATP2C2, ZNF202, MCM4, SOCS6, BEX1, LOC100520442, GGT6, TRIM7, BCAS1, OR4K17, CCDC170, NIT2, CCDC88A, FIG4, DISP3, LOC100522225, RRP9, ZNF697, SEC14L5, CA12, P3H3, POLR2J,
ZNF276, BAIAP2L1, JARID2, MMAB, CRACR2A, RITA1, CPEB1, FKBPL, SALL1, CNTN5, LLPH, TESK2, REEP1, REPIN1, GBE1, MAP3K13, PPM1G, VASH2, CTTNBP2, TMEM26, E2F6, CD69, LOC100737069, ADAMTS12, ADGRL4,
ABHD10, FBLN7, LOC106507488, BEND6, NNT, APOO, KCNQ5, HMX1, SFXN5, ATP5MG, TFE3, RPTOR, CDYL, UNC119, TCFL5, KLHL2, DNPEP, MAPK6, POLB, TMEM242, CATSPER2, KMT5B, RBKS, C14H12orf43, THBS3

Identifier: BTO:0000405
Parent terms: is a external male genital organ
